Organism: Homo sapiens
Source: Harmonizome dataset GWASdb SNP-Disease Associations
Set type: disease
Association: gene-disease associations by manual GWAS curation
Measurement: genetic association by data aggregation from genome-wide association and other genetic association studies

Genes (204):
HK1, FN3KRP, TMPRSS6, GCK, HFE, ABCB11, PRKAG2, PRKCE, CDKAL1, ANK1, G6PC2, MYO9B, SPTA1, ATP11AUN, CRIPT, YKT6, MPST, SLC30A8, ATP6V1E2, TCF7L2, CMTM8, SMAD1, SULT1C5P, HPCAL1, ALX4,
IFTAP, MAEL, UBN1, LOC643339, PPL, EPAS1, PSD3, OCA2, PNMA2, HGF, PDGFRL, PIGF, SDHAP3, GYPC, OLAH, UNC13A, CAMKMT, GRXCR1, CAB39L, GALNS, TCF7L1, ASPDH, CACNA1C, WDR7, NUP35,
NFASC, PARVB, PRDM16, BABAM2, CEP128, BANK1, ADH4, UNQ6494, CSF3R, FSTL4, ARHGAP15, PALLD, CHADL, OTULIN, NOSTRIN, AGAP1, L3MBTL2, PACRG, CSMD1, RBFOX1, RGS21, DUSP19, ASB2, DMRT1, MBNL2,
PCCA, DLG2, MYO3B, LOC339529, PHTF2, CD200R1, EXT2, CLVS1, GRIK2, PPFIBP2, WNT3, TRHDE, CWC22, OTX2-AS1, CRTAC1, MYRIP, NRG3, DAO, MDGA2, OSBPL6, ZNF652, MECOM, SERGEF, GLDC, SULT1C4,
USH2A, RETREG1, CASP3, NELL1, ACVR1B, OR2L13, IGF2BP3, TAFA5, NBEA, PTPRD, CLSTN2, TNIK, OTOG, SLC16A9, NRIP1, DPYSL2, EPHA7, LHPP, CFAP251, NPM2, ARSB, KCNQ3, FAM171A1, GLYR1, AVL9,
EP300, CTBP2, HDAC4, DGKB, THSD4, ATP6V1B2, LINC00578, ENTPD3, CEP63, ANO6, FBLN2, ASTN2, GPC6, FRMD4A, LOC100507424, NRXN1, ATXN8OS, ADH7, PIGB, DUOXA1, CCDC138, IQSEC3, HACE1, ABCB1, CTNNA2,
IGF1R, DUOX2, FSTL5, OSBPL5, GSDMC, LTA, GLIS3, MAP7, KDM4B, ZNF804B, NT5DC3, CDCP1, TMEM132D, GABBR2, PDE4D, UBTD1, DAGLB, RAB27A, DEPDC1B, KCNH5, SLC45A2, CRPPA, NFATC4, ARL15, SOCS5,
MINDY4, FREM2, RPL34, PDE7B, FAT3, ITPR2, FAM161A, DTX3L, CFH, FGFR2, URB1, C5, B3GAT2, ADRA1A, SLC4A7, RANGAP1, NUDT3, PHF21B, RYR2, WHRN, TLL1, ASRGL1, SORD, SGCD, CDH22,
TRAPPC9, POU2F3, MOV10L1, CCT4

Gene set: congenital hemolytic anemia
Link: http://jjwanglab.org/gwasdb/gwasdb2/gwasdb2/go_trait/DOID:589
